vesicle tethering complex
Saccharomyces cerevisiae S288C, Gene Ontology annotations

Any protein complex that plays a role in vesicle tethering.

Identifier: GO:0099023
Parent terms: is a protein-containing complex
Child terms with annotated genes: exocyst (9); GARP complex (4); COG complex (8); TRAPP complex (11); HOPS complex (7); CORVET complex (6); Dsl1/NZR complex (3); COPII vesicles tethering complex (2)
Aspect: cellular component
Evidence codes: IEA electronic annotation

Genes annotated directly (3):
- PEP5 (tethering complex subunit PEP5): part of, IEA
- VPS16 (tethering complex subunit VPS16): part of, IEA
- VPS8 (CORVET complex membrane-binding subunit VPS8): part of, IEA

Further genes annotated to more specific terms (42):
VPS52, BET5, BET3, SEC5, COG8, COG2, TRS120, VPS41, TRS31, COG5, SEC15, COG7, VAM6, TRS85, GRH1, COG3, SEC6, VPS33, TCA17, EXO84, EXO70, VPS54, TRS65, SEC8, TRS20,
COG6, VPS51, TRS33, VPS53, PEP3, COG4, COG1, TRS23, TRS130, SEC3, BUG1, VPS3, RCY1, DSL1, SEC10, TIP20, SEC39
